rhythmic behavior
Rattus norvegicus, Gene Ontology annotations

The specific behavior of an organism that recur with measured regularity.

Identifier: GO:0007622
Synonyms: rhythmic behavioral response to stimulus; rhythmic behaviour; rhythmic behavioural response to stimulus
Parent terms: is a behavior
Child terms with annotated genes: circadian behavior (33)
Aspect: biological process
Evidence codes: ISO sequence orthology

Genes annotated directly (4):
- Chat (choline O-acetyltransferase): acts upstream of or within, ISO
- Cntnap2 (contactin associated protein 2): involved in, ISO
- Egr2 (early growth response 2): acts upstream of or within, ISO
- Kcnq1 (potassium voltage-gated channel subfamily Q member 1): involved in, ISO

Further genes annotated to more specific terms (32):
Gpr157, Mta1, Pln, Hcrtr2, Usp2, Btbd9, Nlgn3, Mapk10, Kcnd2, Naglu, Mup4l1, Gabrb3, Egr1, Ncor1, Th, Ciart, Rogdi, Id2, Npas2, Ankfn1, Csnk1e, Ncoa2, Nr1d2, Tp53, Nms,
Ahcy, Mc3r, Six3, Pten, Bloc1s6, Kcnma1, Gpr176
